Organism: Homo sapiens
Source: CellMarker 2.0
Tissue: Undefined
Condition: normal

Marker genes (2):
- CXCL13 (C-X-C motif chemokine ligand 13): experiment (PMID 34548323)
- CD4 (CD4 molecule): experiment (PMID 33795515)

Cell type: T helper(Th) cell, Undefined
Papers: Deep generative selection models of T and B cell receptor repertoires with soNNia. Proceedings of the National Academy of Sciences of the United States of America 2021 (PMID 33795515) | A single-cell tumor immune atlas for precision oncology. Genome research 2021 (PMID 34548323)
